Short hematopoietin receptor, family 1, conserved site
Homo sapiens, Harmonizome dataset InterPro Predicted Protein Domain Annotations

Link: https://www.ebi.ac.uk/interpro/entry/IPR003531
Set type: protein domain
Association: protein-protein domain associations by sequence similarity to domain signatures
Measurement: association by computational motif search

Genes (8):
IL7R, IL9R, IL2RG, CSF2RB, IL21R, IL2RB, LEPR, IL4R
